Relations of Homo sapiens RAB33B in curated interaction databases, through Pathway Commons

RAB33B interacts with ACVR1 (BIND/HPRD) [PMID 15761153]; ATG12 (BioGRID) [PMID 33961781]; ATG16L1 (IntAct/BioGRID) [PMID 18448665, 22082872, 26975471, 32296183, 32960676, 33961781]; ATG16L2 (BioGRID) [PMID 22082872]; ATG5 (BioGRID) [PMID 26975471, 33961781]; CCDC136 (BioGRID) [PMID 32296183]; CD177 (IntAct) [PMID 21193407]; CFTR (IntAct) [PMID 36012204]; CHAF1B (BioGRID) [PMID 33961781]; CHM (BioGRID) [PMID 33961781]; EPN1 (BioGRID) [PMID 33961781]; FLCN (BioGRID) [PMID 28656962]; GABARAPL1 (IntAct) [PMID 20562859]; GOLGA2 (BioGRID/HPRD) [PMID 11718716]; HEXIM1 (BioGRID) [PMID 29845934]; HNF1A (BIND) [PMID 14988562]; HNF4A (BIND) [PMID 14988562]; JUN (IntAct) [PMID 25609649]; MAP1LC3A (BioGRID) [PMID 18448665]; MAP1LC3B (IntAct) [PMID 19590496]; MTMR14 (IntAct) [PMID 19590496]; PARP1 (BioGRID) [PMID 35013556]; PHB1 (BioGRID) [PMID 27025967]; PRKN (BioGRID) [PMID 35256949]; RAB10 (IntAct/BioGRID) [PMID 30021884].
RAB33B interacts with RAB1B (BioGRID) [PMID 26186194, 33961781]; RAB33A (BioGRID) [PMID 33961781]; RAB39B (IntAct/BioGRID) [PMID 28514442, 33961781]; RAB3A (IntAct/BioGRID) [PMID 26186194, 28514442, 33961781]; RAB43 (BioGRID) [PMID 33961781]; RAB4A (BioGRID) [PMID 33961781]; RAB6B (BioGRID) [PMID 33961781]; RABEP1 (BioGRID/HPRD) [PMID 11718716]; RABGEF1 (HPRD) [PMID 11718716]; RPS27A (DIP) [PMID 27049943]; RUFY2 (IntAct/BioGRID) [PMID 32296183]; SIAH1 (IntAct/BioGRID) [PMID 32296183]; SWSAP1 (BioGRID) [PMID 33961781]; TGFBR1 (BIND/HPRD) [PMID 15761153]; UBA52 (DIP) [PMID 27049943]; UBB (DIP) [PMID 27049943]; UBC (IntAct/DIP) [PMID 27049943]; UFSP2 (BioGRID) [PMID 33961781]; USP6 (BioGRID) [PMID 16923123]; WWOX (BioGRID) [PMID 30619736]; ZSWIM7 (BioGRID) [PMID 33961781].